Organism: Homo sapiens
Source: DisGeNET, all sources
Class: Disease or Syndrome

Score 0.3 or more (8):
- CPS1 (carbamoyl-phosphate synthase 1)
- OTC (ornithine transcarbamylase)
- NAGS (N-acetylglutamate synthase)
- GLUD1 (glutamate dehydrogenase 1)
- ASS1 (argininosuccinate synthase 1)
- TLR5 (toll like receptor 5)
- GOT2 (glutamic-oxaloacetic transaminase 2)
- TYMS (thymidylate synthetase)

Score 0.1 to 0.3 (44):
PRKCQ, GLUL, ARG1, ASL, SLC25A15, SLC25A13, ATP5F1D, CA5A, HADH, HMGCL, MMUT, NR1H4, TMEM70, ACADL, ACADM, ACADVL, ACAT1, BTD, SLC25A20, CAD, CPT1A, CPT2, CYC1, DLD, HADHA,
HADHB, HLCS, IVD, NDUFA6, PCCA, PCCB, SLC22A5, TUFM, UQCRC2, SLC7A7, ACAD9, NBAS, MCCC1, MCCC2, SERAC1, ATPAF2, TANGO2, MMAA, MMAB

Score below 0.1, mostly text-mined (50):
GCK, CTNNB1, MSTN, GRIA1, GRIA2, HNF4A, OAT, TNF, TFEB, ALB, AMT, ARG2, BDNF, CAT, CRK, MAPK14, CYP2A6, CYP2C9, GABPA, GCSH, GFAP, GLS, GSK3B, GSR, HSD17B10,
IL1A, IL1B, INSR, NFE2L2, OGDH, PC, PCNA, ABCB1, POLG, MAPK1, ROS1, CCL4, SLC6A6, SLC9A1, ABCC8, TNFRSF1A, TNFRSF1B, AIMP2, GRAP2, AHSA1, RNF19A, POLDIP2, ATP6V0A4, MED18, TWNK

Disease: Hyperammonemia
UMLS: C0220994
